# CHMP4A

Organism: Homo sapiens
Source: miEAA, NPInter mature

microRNAs (4):
hsa-miR-214-5p, hsa-miR-330-3p, hsa-miR-486-3p, hsa-miR-670-5p
